Organism: Mus musculus
Source: Gene Ontology annotations
Aspect: cellular component
Evidence codes: IBA biological aspect of ancestor

Genes annotated directly (2):
- Noc4l (NOC4 like): part of, IBA
- Nop14 (NOP14 nucleolar protein): part of, IBA

GO term: Noc4p-Nop14p complex
A heterodimer associated with precursors of the eukaryotic small ribosomal subunit, including the 90S preribosome; involved in small subunit biogenesis.
Identifier: GO:0030692
Synonyms: Nop7 complex; Nop7 subcomplex
Parent terms: is a Noc complex; part of 90S preribosome; part of preribosome, small subunit precursor
